microRNA set: UBXN6
Species: Homo sapiens
Database: miEAA, NPInter mature

microRNAs (28):
- hsa-miR-103a-2-5p
- hsa-miR-125a-3p
- hsa-miR-125b-5p
- hsa-miR-1306-3p
- hsa-miR-133b
- hsa-miR-182-3p
- hsa-miR-186-3p
- hsa-miR-199a-5p
- hsa-miR-199b-5p
- hsa-miR-200a-5p
- hsa-miR-212-5p
- hsa-miR-22-3p
- hsa-miR-296-3p
- hsa-miR-3139
- hsa-miR-326
- hsa-miR-329-3p
- hsa-miR-330-3p
- hsa-miR-331-3p
- hsa-miR-338-3p
- hsa-miR-339-5p
- hsa-miR-4319
- hsa-miR-485-3p
- hsa-miR-490-3p
- hsa-miR-491-3p
- hsa-miR-532-3p
- hsa-miR-665
- hsa-miR-6884-5p
- hsa-miR-760
